# glomerulus vasculature development

Organism: Homo sapiens
Source: miEAA, miRPathDB GO Biological process mature

microRNAs (6):
- hsa-miR-29b-3p
- hsa-miR-34a-5p
- hsa-miR-34c-5p
- hsa-miR-451a
- hsa-miR-630
- hsa-miR-9-5p
